Organism: Candida albicans SC5314
Source: Gene Ontology annotations
Aspect: molecular function
Evidence codes: IBA biological aspect of ancestor

Genes annotated directly (1):
- URA4: enables, IBA

GO term: dihydroorotase activity
Catalysis of the reaction: (S)-dihydroorotate + H2O = N-carbamoyl-L-aspartate + H+.
Identifier: GO:0004151
Parent terms: is a hydrolase activity, acting on carbon-nitrogen (but not peptide) bonds, in cyclic amides
